galactokinase activity
Danio rerio, Gene Ontology annotations

Catalysis of the reaction: D-galactose + ATP = alpha-D-galactose 1-phosphate + ADP + 2 H+.

Identifier: GO:0004335
Parent terms: is a phosphotransferase activity, alcohol group as acceptor; is a carbohydrate kinase activity
Aspect: molecular function
Evidence codes: IBA biological aspect of ancestor; IEA electronic annotation

Genes annotated directly (1):
- galk2 (galactokinase 2): enables, IEA; IBA
